Gene set: FISETIN
Species: Homo sapiens
Database: Harmonizome dataset DGIdb Drug Targets 2026
Description: A 7-hydroxyflavonol with additional hydroxy groups at positions 3, 3' and 4'. (Chemical Entities of Biological Interest Ontology, CHEBI_42567)
Link: https://dgidb.org/results?searchType=drug&searchTerms=FISETIN
Set type: drug
Association: protein-drug associations by data aggregation and curation
Measurement: association by data aggregation

Genes (13):
ALOX12, TOP2A, TOP1, ALOX15, RECQL, APEX1, MAPK1, POLK, KDM4E, HSD17B10, CYP2C9, MAPT, CYP3A4
